Organism: Danio rerio
Source: Gene Ontology annotations
Aspect: biological process
Evidence codes: IBA biological aspect of ancestor; IEA electronic annotation

Genes annotated directly: involved in, IBA (16):
sema3aa, sema3ab, sema3b, sema3c, sema3d, sema3e, sema4aa, sema4ab, sema4d, sema4e, sema4f, sema4gb, sema7a, si:ch211-113g11.6, si:dkey-49n23.1, vasna

Genes annotated directly: involved in, IEA (5):
- sema5a (sema domain, seven thrombospondin repeats (type 1 and type 1-like), transmembrane domain (TM) and short cytoplasmic domain, (semaphorin) 5A)
- nrg1 (neuregulin 1)
- sema6cb (semaphorin 6Cb)
- sema5ba (sema domain, seven thrombospondin repeats (type 1 and type 1-like), transmembrane domain (TM) and short cytoplasmic domain, (semaphorin) 5Ba)
- sema6d (semaphorin 6D)

GO term: negative chemotaxis
The directed movement of a motile cell or organism towards a lower concentration of a chemical.
Identifier: GO:0050919
Synonyms: chemoaversion; chemorepulsion
Parent terms: is a chemotaxis
